Organism: Homo sapiens
Source: DisGeNET, all sources
Class: Disease or Syndrome

Score 0.1 to 0.3 (38):
IFNGR1, IL1RN, CLCN7, NCF1, ATP7A, BTK, CD79A, CD79B, CRP, CTSK, CYBA, CYBB, DNMT1, HBB, HPGD, IGHM, IGLL1, NCF2, NGF, NTRK1, PGM3, PIK3R1, PTCH1, SLCO2A1, STAT3,
TCF3, SPTLC2, LPIN2, PLEKHM1, TCIRG1, ATL3, FLVCR1, BLNK, FOXP3, ATL1, RETREG1, LRRC8A, ANO5

Score below 0.1, mostly text-mined (83):
TLR2 SLC9A6 IFNG IL1B SMUG1 IL1A IL6 STAT1 LCT MMP1 CCL2 PSTPIP2 CARD9 ALB ARG1 BAX BCL6 CAST CD6 CHI3L1 CCR5 CPOX CSF3 CTSG DEFB4A
DHCR24 ETS1 FGF2 FN1 GDNF CXCL2 GSR HIF1A HLA-DQB1 HLA-DRB1 IFNA1 IFNA13 IL4 IL10 IL12RB1 IL13RA2 IL17A ITGA2 MMP13 MYD88 NFATC1 NOS3 SERPINE1 PTGS2 CCL3
CCL11 SYK TIMP1 TLR4 TNF TP53BP2 SF1 CXCR4 IKBKG TNFSF11 IL18R1 MBD4 AIM2 EBI3 EBP RIPK3 ACOT7 SUMF2 TMEM158 MOXD1 TBX22 FCF1 RHOF LRRC4 DERL1
RNF34 TM2D1 NLRP3 RBM45 IL34 C1orf52 HCA1 DEFB4B

Disease: Osteomyelitis
UMLS: C0029443
